triangular septal nucleus
Mus musculus, Alliance of Genome Resources curated wild-type expression

Identifier: EMAPA:38327
Synonyms: triangular nucleus of septum
Parent terms: is a septal nucleus; part of subpallium
Aspect: anatomical structure

Genes expressed here (1):
- Dmrtb1 (DMRT-like family B with proline-rich C-terminal, 1): (TS28, RNA in situ) PMID:41630050
